# SMARCA2 (SWI/SNF related BAF chromatin remodeling complex subunit ATPase 2) (part 2 of 2)

Organism: Homo sapiens
Source: TFLink, small- and large-scale evidence

Targets, continued:
EEF2K, PHIP, KPNA1, MARCHF4, CSRNP2, AP1AR, NHLRC3, BRD1, E4F1, PLEKHG2, RIC1, HAUS4, GPX1, CD276, HSPA9, TAPT1, PLPP1, CSNK1E, PITPNC1, ITM2C, MT-ND2, PHF1, APMAP, CYLD, YTHDC1,
ZSCAN22, ADA2, THOC5, AP5S1, TSLIG3A, CBX3, PCBP1, SLC9A9, ZNF7, FECH, NRXN1, ACVR1B, TRMT5, CFAP52, ABCA3, SECISBP2L, BOLA3, PRR14, MAEA, DVL1, CEBPB, TRAC, DDX19A, HSDL1, TMEM106C,
SBNO2, SMIM1, CENPM, DUSP16, ANP32B, TGFBR3L, THOP1, TMEM37, MYO1C, UPF1, MAX, MEF2D, SLC29A3, EIF4EBP2, UHMK1, AP3M1, C2orf68, ANKEF1, TRNAU1AP, ACTN4, BTBD1, ELN, CDKN2A, ZNF609, ARID4B,
MACF1, HMBS, INF2, C14orf132, DHCR24, MTMR9, PUSL1, TMEM165, UBE2E3, TCF7, ZNF529, RNPS1, DNAH7, IDNK, CEP112, SEPTIN1, VPS4B, PRRT2, GTPBP1, SHROOM3, MATK, PPP2R2A, LAMTOR4, LMNB1, RPGRIP1L,
FTSJ3, COPA, MPZL1, ERCC6L2, NIPA1, ALKBH7, ZNF343, UEVLD, C6orf132, SCFD1, SRCAP, NDUFAF5, TLCD1, VAPA, PACRG, ACHE, ARFRP1, ZDHHC8, STON2, BYSL, PDK1, STUB1, SAT1, VPS36, CYP1A1,
SAXO2, ATP8B3, SLC38A1, DDX42, RIPK1, ACVR1, NHERF2, COPE, HLA-DMA, SLC33A1, PI15, VWA1, DDIT3, METRN, CLN5, UTS2B, RALBP1, ATP1A1, PPP2R5C, ZNF614, AMZ2, ZMYM2, USP48, TMEM43, EML2,
HERC6, GRPEL2, ST6GAL1, UBXN2A, PANO1, RPL7A, LAGE3, EPB41L5, TMEM184A, NDUFV3, CDKL1, TSPAN10, NUTF2, NAA60, TRIM59, EIF4E, LDHA, ATIC, HEXIM1, ATL2, H2BC15, DPEP1, ACTR3, NUDT1, ABHD11,
MTIF3, HADHB, HGD, FAM219B, ISCA1, RWDD1, POLR1B, CASTOR1, TMCC1, ONECUT1, ZRANB3, STKLD1, ABHD17B, RBPJ, FNIP1, BRAT1, SLC1A4, BHLHA15, MKLN1, CUL7, STRN3, TRIB2, ATF1, AKIRIN2, ZCCHC7,
PRLHR, HR, FBXO4, C1QTNF1, BIRC2, MAP3K10, ZNHIT1, USP27X, RPL21, SEPHS1, DDX31, PTOV1, WDHD1, PLCD3, FH, PIEZO1, IMMP2L, ETS2, USP25, NUDT17, MSL1, BCL2L13, FST, NOB1, DYRK2,
LMO7, RAPGEF6, RXFP1, ST3GAL2, LRRC8D, BOD1, GPAA1, METAP1D, NEU4, HSBP1, ZNF346, MYL12B, ZNF184, EWSR1, ZBED11, KLF4, NIPA2, TKFC, TMEM184B, HMGB1, PPP1R14B, EIF3F, CMTM7, TEDC1, DSP,
ARK2N, NUP153, CDC34, CTDP1, ADCY6, EHD1, MICU2, IFNGR2, PAAF1, ARL2-SNX15, DUS3L, ELOVL7, DPM2, PUM1, RAB11FIP5, LAMTOR1, PLCXD1, AK4, RRP12, ZBTB21, DLAT, AURKA, ARHGDIA, GYG1, MMAB,
ECE1, ACSF2, COX16, DCAF5, MZT2A, TIMM50, NCOR2, STRIP2, ANLN, GMFB, RELT, ARFGEF2, WDR6, MRGBP, DNAAF1, ZKSCAN1, NMD3, CLASRP, AOPEP, KGD4, HNRNPF, PLEKHH3, PURA, EEF1AKMT4, RNMT,
SH3RF3, CHCHD5, ADI1, ZNF24, MAN1A1, FUNDC2, PFAS, MRPL55, TAF9, ACTN3, SPOCK2, MARCHF3, PIERCE1, ALG3, DERA, CCDC9B, YME1L1, STAU1, SEMA5B, YEATS4, TP53INP1, RCOR1, RPL38, DNPH1, RPP14,
GTPBP2, AHCY, KRT8, SIRT7, NAA30, NFATC3, TFRC, CCDC157, SLC20A1, NSA2, FARS2, TMEM62, PPA1, ARHGAP12, MGA, NSMF, RAD51D, LRRC20, THBS3, KCNJ5, POMT2, ZNF606, SAMD4A, IAH1, RAB40B,
MMS19, ADGRG6, KSR2, SNX16, PABPN1, PDSS2, GUK1, YIF1A, ZNF511, TXNL4A, BTBD3, RECQL, MCUB, GNL1, DNAJA2, ZBTB11, FBRSL1, C17orf58, STAT3, ZNF76, SHISA9, RPS15, ERCC8, HSF4, PIGQ,
PRXL2B, PABPC1, LRCH4, TCTA, POLR3C, LTBR, RBM15, PRKDC, SNRK, ICAM1, SLC2A6, UHRF1, AASDH, LHX1, XRCC6, EEF1A1, MTERF4, COL2A1, COP1, CAMK1D, EFCC1, POU6F1, METTL3, BLOC1S1, NEDD4L,
PCNP, TPRA1, AKAP7, SCAMP5, NR2F6, SLC25A1, CA12, MMS22L, LBH, RTN4RL1, MRTFB, GFOD2, CRTAM, ZYX, PRR7, GBF1, PDCD2, TUT7, STX16, FBN1, CDK12, SYDE2, CCNK, MYDGF, PNPLA7,
FBXL2, ETV5, IL10RB, FBXO42, CD151, CREM, EIF4A1, ADAP1, PTK2B, SELENOV, CHML, HNRNPLL, SWT1, SF3A2, PCBD2, GTPBP6, MRPL19, PRELID3A, SELENBP1, CDCA7, GSTO1, UNC119B, RCL1, PAK1IP1, INTS12,
ACOX1, TTC3, PGS1, MAK16, HAUS1, SLC35B1, RPLP0, PELP1, PGP, LRRC37B, GPR6, TRIM45, GORASP1, TRIP6, PLK1, ABHD14A-ACY1, EHBP1, MAIP1, SAP130, RAB11FIP1, ADSL, DNAJC6, MT1X, ABCD4, MGAT4B,
DMXL1, TEX264, HOXD8, MRPS18B, FPGS, ZC3H11A, CCDC102B, ERCC1, POFUT3, PIEZO2, STARD10, ALG2, MFN2, FOXA2, CHFR, WTIP, THAP2, STUM, DIXDC1, USP47, UBOX5, EHMT1, WIPF2, CAMSAP2, CLGN,
ANK1, IL5RA, REL, IRF4, PSMB3, COQ8A, NFU1, RIN3, RPL31, POLR3F, IGF2, RRP9, BECN1, RABEPK, WDR1, SPATA17, ANKRD34B, CPSF3, POLR3D, TNIP2, SPIRE2, STXBP5, CCDC59, ZC2HC1A, PARP2,
STX16-NPEPL1, RBP5, ETV3, IREB2, TGOLN2, PHTF1, GSAP, TMEM42, VWA8, RNF39, RSL1D1, SIAH1, ZNF836, HSF2BP, AP4E1, UVSSA, TYW3, SLCO2B1, UBE2V2, AKAP5, TTC17, METTL16, IGF2R, SCAND1, TOR1A,
UBR7, SFR1, STMP1, RHPN2, FURIN, HTT, SUCLA2, INA, EEIG2, WDR38, SLC17A9, TIGD2, JMJD4, RHBDF2, ARF1, CEP72, RPL15, OTUD3, PAFAH2, DRC4, IFI35, LIPT1, APAF1, SUMF2, NAT10,
RFX3, FAM217B, SNX2, BTBD19, CPNE5, FAM149A, RPRD2, UBE2Q2, TUBB4B, PSMG1, KCNC1, RALA, CDK2AP1, OXLD1, TP53I13, PHYH, VPS37A, BLMH, FNIP2, RAMP1, IL17RB, FCHO2, KIF23, TNFAIP8, DCTPP1,
CPAP, PBLD, AP4B1, PTGR3, SETD9, REX1BD, CBX1, TST, CHN2, DISP3, MPDZ, KIAA1143, LY6K, CCSAP, INCA1, LMLN, SYNJ2, HLF, VSIG10, L3MBTL4, ERBB2, ANGPTL4, CLTCL1, ATOSA, BMP1,
MMADHC, PON3, ZSWIM6, LUC7L, CPEB4, NKRF, SECISBP2, PDHB, ANAPC4, RBM47, NCAPD2, TENT4A, ORMDL1, CIRBP, ARID2, NSD2, ALG9, ITPRIP, CNPPD1, NRTN, NCAPG, CNOT1, EML1, NMNAT1, XPO1,
CAPNS1, BAMBI, CBFA2T2, DNAJB6, HYCC2, CPEB3, SMIM12, MINK1, NRP1, PARP12, NGFR, SIX4, D2HGDH, TRAPPC2, SHC2, UBTF, ENTPD8, HILPDA, MTX1, UROS, SLC16A5, TRADD, KCNN2, RBM6, SMYD5,
CRCP, POLDIP2, FNBP1, ATP1B2, SNX3, BRD3OS, TRDV1, RBM7, SAYSD1, DHX40, WIPI1, SAMD11, MDC1, KITLG, SETD1A, CEP85, FAM120A, POLK, ZBTB16, MSL2, RNF212B, PIK3AP1, MRPL52, ATP1B1, ADAMTS9,
RPL36AL, DRC3, POPDC1, CIB2, TFEB, APOC2, PIGX, SEZ6, PAK4, FOXE1, CHCHD3, MMP15, CCAR2, TTI1, TRA2A, RPS6KA2, F3, PTPRA, FGF11, TP53I3, HCN3, PIK3IP1, REPS1, TRPC4AP, TOB1,
EFTUD2, TIMP2, SSX2IP, ANKRD54, SLC12A9, CSKMT, DRC9, MLLT6, C19orf12, RAI1, SLC33A2, AGBL5, HNMT, TGFBRAP1, SEMA3C, IGDCC3, CUTA, CDC14B, NDUFS3, LACTB2, SHLD3, SLC16A13, PDCD1LG2, TTC38, ERO1A,
NAA40, DGCR2, CLASP1, TCP1, ITGB5, NFIX, OPTN, SMAD3, ZNF316, ARPP19, WDR37, DMTF1, ZDHHC14, TCF25, BBC3, LRRFIP1, CASP9, LMBR1, PRKRIP1, MYNN, GGT7, FAM13A, EBF1, LRWD1, UBE2D2,
RAD9B, COQ8B, SLC9A1, GINS2, CRTAP, ISG15, LRRC42, PLOD3, ATP7B, ST3GAL6, AKAP19, SNRNP70, SLC16A1, CUL2, ATG9A, PNMT, ZNF638, POLD2, RPS6KC1, NDUFC1, GDA, APOC1, NPAS4, PGPEP1, TMEM220,
ATXN7, SLX9, ZNF783, MAN1C1, TRAP1, PABPC4, MCIDAS, RPL35A, LTBP3, GFM2, ENKD1, GPR21, NANP, TTC21A, RHBDD2, PLEKHF1, ELP2, IFI44L, AMD1, SYNGAP1, RBP4, PEX3, ITGA6, ITGB1, PRADC1,
PLXDC2, FAM110A, ARHGAP26, HPCA, KAT6A, PLCB4, SUPT3H, FAM120B, CYP26A1, ZNF397, GCN1, HIVEP1, SMIM13, ACOT11, LEPROT, RAB6A, CYP4V2, UBE2D3, TYK2, SCARB2, BRWD1, SMARCA4, SLC20A2, MAF1, ADAM9,
SSB, WDR46, DDX21, MAP4K4, WDFY1, HFE, SOX18, CHSY1, FSTL1, SLC2A1, RABEP2, EIF5A, HCFC1, KLLN, AK7, CRIPT, MLH1, IPO8, JMJD7, SCRT1, APP, DAXX, CDNF, TECPR1, PDE7A,
PDE8A, ANKRD46, RAB1A, SCMH1, LEF1, PHF23, CFAP410, MRPL51, DNAI1, HECA, LLGL2, STK32C, SLC44A1, NRM, ELL2, TMEM132B, CAPZA1, ZDHHC9, KBTBD4, CHST15, RBKS, KDM4C, GIT2, THBS1, RHNO1,
SH2B1, NRN1, CASKIN2, ORC2, RAD52, ZNF771, CLUL1, SALL1, MRPL57, TAX1BP3, ITPA, HERC4, MIEF2, SOCS5, PROSER1, WASF2, ANKRD36, CNN3, ITGA7, CFAP418, CHMP1A, HOOK1, SINHCAF, INPP1, CHTF8,
CACNA1G, NEDD8-MDP1, ZNF696, GNG4, TMBIM4, CAND1, TREX1, STK35, KIAA0586, EPM2AIP1, KDF1, MFSD11, TMEM117, MFAP3L, CRIP1, SH3BGRL2, SNRPC, BCS1L, SNX7, GBA2, CAPN15, ATF2, ELMOD2, RALGPS2, DUSP9,
NME3, C6orf52, LRRC27, PARD3, HOMER1, GCH1, ASAH2B, MEPCE, MCM8, HLX, PRELID1, MRPL39, TAF15, NCOA2, STAC2, CNOT6L, PBK, VAT1, KIF1B, ANKHD1-EIF4EBP3, ICE2, NLRX1, WNT10A, FES, PGAP2,
MICOS13, ERBIN, C16orf46, NT5E, ACAT2, RUNX1T1, C6orf141, ARHGEF37, LENG1, FDFT1, PRRT1, PIP5KL1, RFWD3, NKIRAS2, RANBP2, PEMT, NECAB3, RPS21, PLIN3, SLC25A6, PDIA3, ARPC1B, IRF2BPL, HAUS8, DAZAP2,
CKAP4, GPN2, SETD6, ZNF280D, PPM1F, PASK, TMEM9B, CRABP2, PAICS, TBX21, EPHA2, LBX2, PSMA7, NOL8, MND1, SLC4A2, DOP1A, MVK, SLC4A1AP, ZNF250, FNDC3B, ZNF414, ERFE, SUB1, CLCN2,
PRKD2, STRN, OXSR1, MECOM, GABPB1, ZFAND1, NDUFS4, CATSPERD, TMEM175, CIMIP6, MARF1, TP53INP2, SLC50A1, FGGY, CAPG, NOP56, CUL5, TUBA4A, SOCS1, MYL3, TM2D3, SERINC4, IFI16, ZNF561, C18orf32,
ULK3, MELTF, ADAP2, PSMC2, LSM3, PNMA1, CPE, CCDC42, NDUFAF1, PTEN, SLBP, SHFL, YIPF4, TRIM39, GMNC, RIC8A, FAM184A, FBXL18, VASN, ZNF675, PPP2CA, TMEM222, CPT2, VPS37D, NOP14,
TTBK1, ATG16L2, ATP6V0E1, RNFT2, HACD2, DCAF8, ZNF140, ZCCHC8, PAAT, UBAC2, WNT5A, KCNK12, SLC9A2, GRB14, INVS, B4GALT7, SS18L1, PPARA, NUP62, KDM6A, EYA1, LRRC41, SLC1A5, CLDND1, MCM7,
PPM1H, KBTBD2, GALK1, FBXL8, LRFN3, MYH9, ANKRD23, DDX41, DYM, C15orf61, CYP51A1, NPC1, CPLX2, ATP6V0B, YY1AP1, GARS1, FERMT1, UGGT2, TCF3, TRAJ23, UBE2D4, PWP1, UMPS, TSEN54, SUCO,
COPS4, TNNC2, MRPS16, TENT2, SYNJ1, MYCBP, FTH1, ZNRD2, MTBP, ANKRD27, HERPUD2, TNPO1, ILK, STK40, RABL2B, RGP1, ZNF800, COTL1, PSEN2, GSPT1, EFCAB13, TMC1, DTYMK, PSMD14, SAMHD1,
SLC35D3, HOXD11, COA3, SUPT4H1, CHD8, YY1, CCR10, PTPN11, SPOP, PRDX6, FKRP, PIWIL1, RNF10, ASGR2, GTPBP8, H4C1, SLC25A4, RFPL2, PALS1, SLC19A2, LMBR1L, KCNMB4, RAD1, MAPK12, PSMF1,
FZD5, RPS7, SAE1, GAD1, NOG, MLEC, FZD3, AKAP8L, MIB1, ZNF274, CNTNAP2, RBM45, ADGRB2, RFXANK, PLD2, CBX5, TFDP2, CYB5D2, PCID2, ETV2, RPL5, FMNL2, ZCCHC14, SRPK1, AQR,
NARF, P2RY2, TLK1, ZFTRAF1, PROM2, VMAC, ZBTB44, PML, CHD7, RAI14, DNAAF19, PTDSS1, MIR1915HG, TTPAL, PUS10, BICD1, TMBIM1, REV3L, MVB12A, AK6, ZEB1, ARFGAP1, TRAPPC2B, NPAS2, SERPINB1,
MYL5, CDC14A, SDE2, ANO7, SYS1, UBE3B, FANCA, PDE5A, KIF13A, GPC6, RACGAP1, PSMA1, BMPR2, BEND3, PWWP2B, FAABTP, NOTCH1, GSR, ANKRD28, RWDD2A, COPZ2, ARHGDIB, PEAK1, PI4KB, METTL23,
RPP40, NUDCD3, ASPHD1, SMC3, CSRP2, RHBDF1, MRS2, ABHD14A, SLC7A8, LIN9, FRAT2, TSKU, SC5D, ALKAL2, SSH2, NR1H3, PTPN4, PATL1, SHISA2, OTULIN, RITA1, TRMT11, MTMR12, OLFM2, TUBGCP2,
TRIM36, CDCA2, ABTB1, NKAPD1, MTERF3, LPIN3, DPP3, NFIL3, MARCHF5, BCAP29, INHA, OXCT1, RCBTB2, ZDHHC21, KIAA0232, MINDY1, FLVCR1, SCARF2, LOXL4, ZBTB37, LIMS1, NOP53, FLCN, RNF4, TPT1,
MBD3L1, CALR, RABL6, ATG13, JPH1, NPTX1, RPGRIP1, CHST6, APBA3, LSM7, TSFM, SERHL2, MET, SH3BP1, FHIP1B, TMEM60, GOLGA1, SUV39H2, DNPEP, NDRG3, PDAP1, CCNI, ARL4A, TMPRSS2, FAM76B,
TSG101, MGME1, NUDT9, SETX, CS, MTCL2, VHL, RBM4, RDH10, CFAP61, TASOR, RPH3AL, GAMT, NDRG2, NDUFAF4, THYN1, NBPF3, ESAM, H2AC25, HNRNPA2B1, H2AC20, ACAD11, COCH, YBX1, CLN3,
PER2, NAA38, KCTD21, PDE4C, DYRK3, TMEM245, ATP9B, ERG28, LRSAM1, PLXNB2, CAMSAP1, MMP17, IER2, PGAP3, MT-CO3, GNA13, FLOT1, DRC10, LAMB1, ANP32A, ATF7, ERCC6, TRIM14, PANK2, FAM89A,
NRBP1, ZHX1-C8orf76, UBB, GGNBP2, KDM6B, MACO1, RNF166, LNP1, CDS1, PGBD3, SERPINF1, MTR, EXOC8, BAALC, BIRC5, EXTL2, EHMT2, SCNN1A, EIF2B5, ZNF395, DTWD2, FZD1, POLR3B, BABAM2, ASH2L,
TLNRD1, SNAI3, FSTL3, EPB41L1, MEOX1, DDAH2, LRP11, C16orf86, TNPO3, MRPL4, SNAP25, ZNF460, TOR1B, CTNS, VAC14, TIPARP, INTS8, MDGA1, ZCWPW2, NELFE, SVIP, EEF1D, FBXO30, EMG1, CAPZB,
NIPAL2, COASY, EBF4, DHX30, C11orf68, HACD1, GPAT3, CYGB, MYC, DEGS1, CYREN, CCDC91, ZDHHC5, TSPYL2, ECI2, ARHGEF28, RPS15A, LACC1, USP13, TMEM87B, TARDBP, DUSP6, RYBP, HMGA2, FN3K,
SPSB1, PPP4R3A, PMPCA, SPG21, SEMA4C, CKAP2, P3H1, PCK2, BMPR1A, MROH8, SRSF3, GNAL, TMEM79, LPIN2, RAP1GAP, ARHGAP24, MTG2, COMMD1, USP54, CACHD1, BOLL, STX4, CORO7, LFNG, EXOC7,
H2BC21, SF1, PTK7, LCLAT1, CDK5RAP2, ZSCAN31, TSHZ2, TIA1, SCAF8, FBH1, TSR1, LHPP, SYNGR3, HIRA, WDR81, FBXO22, NUP43, TXNDC12, TBL1X, STAU2, PHF13, PMEPA1, COMMD10, NFYA, DCAF1,
OPA1, SLC35A5, PPP1R9A, ACTR2, IL4R, KLF16, SSH3, PPARG, SEC61B, NEURL4, PIM3, CDIPT, HRH3, HOXA6, GNAS, WAC, HS2ST1, CLK1, NSUN5, HEXIM2, CDC42EP4, SAMD8, SKIC2, FNTA, EOMES,
HCN2, RUNX2, RELN, DUS4L, GPRIN1, INTS13, C2CD2, CD24, SPAG1, RPL4, GAS7, ATE1, SYNPO, VAT1L, SMG5, TNKS, CDC50A, DOLK, TMPPE, STING1, CNPY4, POU2AF1, UBE3C, TNIP3, SLC43A2,
RPLP1, ZC3HAV1, ASAP1, NPHP3, ZFP69B, CREBZF, ZNF707, PTCH1, CDC42EP5, ERGIC1, SPTLC2, PHYKPL, GFI1B, NBEAL1, HEMK2, DHX15, STK10, ITGAV, TBK1, URGCP-MRPS24, POLR2L, DLG1, MELK, FYN, SLC30A1,
BORCS5, AHCTF1, RHOQ, VARS1, KPNA5, OSBPL9, SMAP1, HNF4G, RGS10, HNF4A, MFAP3, MDM4, BCAR1, MIA2, RBPMS, RBL1, NDUFAF8, DNLZ, RPL22, RWDD3, HOXB6, NCKAP1, CPTP, P4HA2, PPP6R2,
UTRN, TAFA2, SMO, ZNF574, USP7, ZBTB10, DEF8, TCHP, ELP5, TZMP1, ZGPAT, WWC2, SLC66A2, MTSS2, PLSCR4, SDHA, NDUFA3, MARK4, PAK2, MOB3C, DHPS, PLEKHA5, TOPORS, NCR3LG1, ABCF3,
ZNF70, ZNF428, CPSF7, PAPSS2, CPNE7, TSEN15, SMC1B, PLEKHH2, TTLL11, EIF4A3, HTD2, KCTD11, REXO1, BANP, ARSG, HRAS, COA5, CYBRD1, RAD17, DNMT3A, EIF5A2, MAFB, CRYBG1, FADS1, SACK1E,
HMGXB4, KIF1A, PHKG2, MAP7D1, CEP19, MRPL11, FFAR4, RSBN1L, HMGA1, AP5Z1, CDK5R2, SLC2A10, SPATA1, MTFP1, GARNL3, SGCE, MEF2A, SPRING, CRYZL1, UQCC6, DMXL2, COL18A1, HMGN2, KATNAL2, CTU2,
GNB4, SOX6, DGCR8, RBM3, CHPF2, ZNF202, FBXO43, SLC25A25, RAD51B, CSNK2A2, CDK5RAP1, PRIM2, CNOT9, DNAJB11, AUP1, MAP2K4, AK3, HNRNPA1, ARL13B, AP2A1, C11orf98, ALDOA, TRMT2A, PHOSPHO2, IPO13,
ZNF219, KNSTRN, SMIM43, LRP8, CRTC3, PAFAH1B2, CEP43, DNM1, LRRC43, SLC67A1, FUOM, GAB1, NEDD9, TCIRG1, TCF7L1, EXO5, ZNF688, MAP2K5, AP4M1, SEPTIN9, CLSTN3, SFXN5, RMND5B, NUP50, PLIN5,
CEBPG, PPDPF, DDX5, ERCC3, GZF1, ZNF354C, TTC23, SLC66A1, NBL1, BAZ2A, GLT8D2, CCT5, PDGFB, MRPS10, TEX15, MRTFA, CZIB, FRMD8, C19orf25, TMEM116, CFAP68, ME2, CMC2, CDHR3, TIMM29,
CASP6, ARL5C, PEX13, TOMM5, SOD1, ELOVL1, CHAF1B, TRABD2A, SPRED2, PARL, ERAP1, WDR41, ROCK2, DDR1, ZNF789, ARID3A, H6PD, BORCS8, SYTL1, DVL2, NAA80, PDPK1, KIF7, LUC7L2, HACL2,
LY6G5C, CNST, ZYG11B, OSTN, BUD23, WDR87, ARHGAP45, SFMBT2, ZFP30, SBF2, FAM193B, ANGPTL1, LRRC56, GPT2, CLOCK, PSEN1, UGDH, NDUFB9, PTPN9, MICB, CCDC106, SOWAHD, CTBP2, RAP2B, RNFT1,
RAD51C, SGSM2, MX1, FLNB, STMN1, TFAP4, FOCAD, FBXO31, NCOA4, ZDHHC17, SLC13A3, PUF60, TSC2, ARHGEF40, ROR2, TMEM185B, SPPL2A, JSRP1, ALDH3B1, TJP1, RALY, TYW5, B3GAT3, REXO2, SPSB3,
AP4S1, CBARP, FKBP3, ZSWIM8, PGD, ATOH8, PROX1, GP1BB, B3GALNT2, RAB11FIP2, BMP4, CACFD1, ZNF580, TRIP12, RER1, CSE1L, FBXW2, KLF13, GEMIN4, RREB1, RCE1, FRS3, PSMD11, TMEM230, GPI,
NMT1, LETM1, COPZ1, ACSS2, GFPT1, UGGT1, CFAP20, MACROH2A1, CDADC1, HDAC7, TXNDC15, CEP78, NXPH3, KBTBD8, ZNF248, ABLIM3, PNN, MTRR, NRXN2, QRICH1, CLIC1, ITGAE, ATP1B3, PRRG1, LANCL2,
ACOT2, NAE1, COA4, GPR137, RAP2A, F2RL1, NME1, SLC35A4, METAP1, RNH1, CACUL1, ESD, ERI1, MAPK1IP1L, TIAL1, ZC3H4, CLN6, PSRC1, SEC31A, ZC3H10, BRAP, RAB32, P4HB, MLLT1, CRLS1,
PPP1R37, SFN, PLK2, ATP5MC3, KLF7, NOC2L, HEATR1, TATDN1, CANX, DGKA, RELL2, AKAP10, GLRX5, TAS1R1, INO80C, EGLN2, DNAJC18, ARHGAP27, SLC12A4, RNF220, CDK5RAP3, TELO2, ZNF33B, WBP2, NQO2,
ANKRD17, RIC8B, TBC1D13, USP46, PIGO, SERBP1, TUBB3, PIP5K1B, PHAF1, EOGT, RAB27A, DENND1B, KCNK13, HNRNPK, RECQL4, C2, MCRIP2, FNDC3A, ZIC2, TMEM177, COX8A, SPATA20, MYH10, COA8, TFDP1,
TYMS, RPP38, WNK4, COX10, ACBD3, TP53TG5, ALDH18A1, ACSS3, AP3S1, PPP2R5B, OAS3, SDR39U1, GTF2A1, PCSK6, ZFP36L1, FXN, DCBLD1, KLF6, NFKBIL1, E2F3, TXLNA, RIMKLA, RPLP2, ADAM17, IFNAR2,
UBE2R2, PRMT9, TOX, ZBTB40, FAM220A, CMIP, YJU2B, CITED1, MACIR, ARHGEF39, DKK1, ZNF846, TM9SF4, TET2, KYAT1, IRAK1, GTF3C2, TLX2, IGF2BP2, NR2E3, HOXB8, NKAIN4, TRIM47, TMEM50B, RAB3D,
WDR48, IVNS1ABP, MAMSTR, ZDHHC3, MTHFD1L, UCK1, SPC25, DRAM1, BLVRA, OIP5, TSLIG3B, WDR11, INO80D, BAG6, DIABLO, WDR74, CHMP4A, CMTR2, PKN2, CYP4B1, CCNE2, PJA2, SYNRG, TMEM14C, ECI1,
SLC7A2, DUS1L, INKA2, FAM216A, SFXN2, AMOTL2, SF3A1, KCTD13, LMAN2, BACH1, LIN7B, ZNF628, S100A11, FOXP4, AKIRIN1, PIK3C2A, SMAD2, MT2A, ATF4, NADK, NT5DC3, NTMT1, TBP, EPG5, COG4,
CAGE1, MAPK13, PCSK4, PCNX4, NIBAN3, SARAF, DBI, PGAM1, RNASEH2A, RNASE4, SHLD1, NDUFA2, ABCC4, JOSD1, DLST, SELENOP, DLEU1, PHAX, EFNA3, CNNM3, MTHFS, ATF7-NPFF, CD37, IKBIP, PHF19,
C4orf46, ACBD5, ZNF782, RAPGEF2, EEF1A2, DEPP1, NUP37, PRSS23, PARPBP, RAB10, ANAPC5, INSR, S1PR5, PDK2, PSIP1, MAD2L1BP, SLC38A2, BHLHE40, SEMA7A, PLSCR2, STK16, KANSL3, ASXL1, TBC1D17, GSDME,
PROSER2, CADPS2, ANXA3, CCDC92, CEBPA, KTN1, DDX59, GPR137C, MRPL36, HP1BP3, TMEM203, YWHAQ, DENND4C, C4orf36, CCT3, DNAJA3, ANAPC13, DNM1L, SURF4, NFYB, STIM2, TRABD, EAPP, SF3B3, MED22,
ESRRA, WNT7A, POLL, RAB6B, RNF19B, PAXIP1, SHISA5, PSMD9, COMMD3, QPCTL, MT-ATP6, PLOD2, PPCDC, SH2D4A, CTCFL, H3-3A, KIF1C, SPART, PIANP, NEMP1, RPL27A, C2orf76, TRIM3, HIGD1A, DPY30,
HK2, HSPE1-MOB4, KCTD15, TMEM266, SIRT5, COA1, EFHC1, CDYL, GPANK1, LPGAT1, IGF1R, TRAPPC10, TMEM123, PTDSS2, BRSK2, CCDC127, FREM2, CDK9, PAK1, SENP8, PIDD1, CDH24, IFT22, SLC35G2, FRA10AC1,
ABCA5, CRACR2B, GART, TMEM131, SMG8, HOXA5, UGP2, SYNE1, SLFN12, HOMER3, RIN1, AIFM2, SMAGP, DENND6B, TOM1, MRPL16, SVIL, OSMR, CTSV, PHF2, TADA3, INO80, RPL10, FGL1, SLC12A6,
CEP20, RIOK3, CEP63, PABPC1L, ARMC3, FAM43A, RBFA, WDR36, SLC25A12, UAP1L1, TMEM170B, AKIP1, ZDBF2, RELA, KLC2, IHH, CDC40, DDX60, VMP1, ZNF592, CCDC154, ENO3, RXYLT1, VPS51, API5,
SLC49A4, ACTR3C, FOXO3, LARGE1, MCRIP1, RGS9BP, MPHOSPH6, RAD50, DNAJB12, ZNF654, KCTD20, DENND10, SMARCD2, FOXA1, TOB2, BFAR, SCN4B, ZNF778, SLC35D4, ANG, RMDN2, DESI2, STXBP2, KRTAP2-4, WDR12,
SCAMP3, ARHGAP4, FOXA3, VPS16, SLC30A5, THUMPD3, NDRG1, UBAP2L, SURF1, SELENOT, ZFP1, PPIC, PRTG, CFLAR, EXOSC7, RPN1, PPIL2, COX6B2, COPS9, POGLUT1, YOD1, METTL8, INPP5K, LENG8, TMEM80,
WDR18, USP15, LIN54, ECH1, MRPS11, SPDL1, SUGCT, AKT1S1, CDC20, IGHMBP2, TIMM23B, SHROOM1, AGPAT5, FIGN, CHP1, ADGRG1, JUP, SNRNP200, RAB33B, DHX29, GGH, GPR39, GALE, RHOBTB1, ALX4,
KEAP1, PRR14L, MTMR10, NEURL2, TENT5A, BZW1, LONRF1, G2E3, WDR35, TRIM65, PTCD1, TRMT61A, TPM4, ELMOD3, TRAJ3, APH1A, AUNIP, SPAST, PSMB5, NR2F1, PCYT1A, LANCL1, VPS26B, WDR77, KDM2B,
ANKRD36B, SLC11A2, DIS3L2, NBR1, COL4A3, LTA4H, SP3, CITED2, UBE2I, PMM2, SNX6, ZNF584, PGM3, GCDH, NCAM1, BEST3, CEP57L1, BIK, HOOK3, RUFY2, BCL7A, HDAC4, DLX1, KANSL1, CENPS,
FRY, ZNF799, TMEM105, NIT2, SYCP2, ALKBH4, CYB5A, UBE2J2, DBF4, COL9A3, MARK2, MT1E, MSRB1, GSTCD, RAB17, KLHL23, POLD3, ZBTB35, HMGCR, GTPBP3, SNRPG, PGBD2, CHMP4C, USP20, EIF3I,
RPS28, SPCS3, GPATCH4, MVB12B, ALDH1B1, IMPDH2, ATP5F1A, RASGRF1, ANO8, SQSTM1, TUBB, SFXN4, SPMIP5, MRPL2, YTHDC2, PPIL6, EPHB6, FASTKD4, ALAS1, GATA2, CRIM1, PLAG1, HADHA, PNKD, DHCR7,
MXI1, RAPGEF3, HDIP1, VANGL1, IDUA, OARD1, GPN3, CXXC5, NAGK, ZNF212, NDUFA10, TLE3, TXNIP, RASA1, OSBPL8, NOP2, ZMYND12, GPS1, EEF1G, NHERF1, FUT6, ANKRD39, ZKSCAN2, BID, HSPA6,
LRRC14, PHKB, MAN1A2, CYC1, SMARCA2, MAST2, MYORG, TRAF4, MRNIP, ACOT7, EHBP1L1, VPS45, TRMT44, SLC16A3, GABARAPL1, RABGAP1, RPS11, RNF2, GAR1, EIF2AK4, MLX, ABCA7, DCLRE1B, PELI3, SULT6B1,
CIDEB, NUCLEOLIN, CEP83, TLN2, USP16, CCDC18, DEPDC4, SP5, SPCS1, ING5, RPS27A, DNAJC8, PSME1, SGMS1, PKMYT1, XXYLT1, MRPL20, PPIL3, ZER1, CREB5, ANXA11, PAXX, GEMIN6, NFKBIA, MAN1B1,
AGPAT3, NR2C2AP, ETFDH, FOS, TULP3, DPAGT1, CDCP2, PLEKHA8, GINS3, NFKBIB, SRSF11, FZD2, CPVL, MACROD1, CAMK2G, MLST8, MDH2, EBAG9, ITK, SLC2A4RG, DCP1A, ILF3, CX3CL1, ZNF234, FAM53A,
CEP95, NUP54, HINT2, RNF208, CDR2, DNAJC10, WTAP, TAB2, C12orf57, MBD1, LIPG, PTPRH, OPLAH, NCAPG2, TTC34, MYRIP, CCDC170, ZNF513, TRIM25, UQCC3, PSME3, CACYBP, SATB2, SERP1, ATXN7L1,
TSEN34, LNPK, JARID2, CEP250, DZIP1, CCNB2, CYBC1, KRT10-AS1, AARSD1, SIVA1, SEC23B, TEX22, DOK7, WDR91, ITGB3BP, DELE1, NDUFB3, ZNF77, GPATCH3, UNC5B, FEV, ABCG8, ZNF706, BCAR3, COL26A1,
ZNF558, TMEM147, ZC3H3, RETSAT, ADORA2A, C6orf47, CDT1, PLBD2, ZNF425, TENT4B, UBIAD1, ENOPH1, PGAM4, FOXC1, EED, FABP5, ZNF518A, CSGALNACT2, ABHD8, SPHK1, TIMM17A, STOX2, PITHD1, IFI44, FARP1,
PRNP, DECR2, PRMT2IP, PCGF3, EXOSC4, TEX14, OTUD4, NT5DC1, COPS7B, TMTC3, PPP4R3B, CFAP43, OSBPL10, GGACT, DLG4, H2AC11, CEP76, MIX23, UNC50, RUNDC1, CCDC136, RUBCN, AREL1, SORBS3, ANKMY1,
NGLY1, SLC25A26, FBXO33, SNUPN, GGCX, PPM1M, YPEL2, DUSP18, ACADVL, TOR2A, SPIDR, ZMYND8, KANK2, PSMC4, C9orf43, GSK3B, SH3RF1, HAX1, MOGAT3, AEBP2, STON1, PFN2, RABGGTA, DBF4B, ATF7IP2,
IRF7, CHGB, DHRS4L2, H2AC7, HM13, PKM, RNF185, CAPN1, BCL7B, JAK3, AHSA1, RPL37A, MXRA7, PLEC, NAXE, NOXO1, HECTD2, ZBTB7C, SENP6, POLG, R3HDM4, SLC35A1, TMEM39A, SSTR5, ZBTB2,
DYNC1I2, NANOS3, LEKR1, MAPK1, ZNF251, PFN1, DCTN2, TBC1D4, DYSF, DHODH, ZNF608, CAMK2D, MAPT, RAD23B, MRPL1, UQCC5, IL17RD, B4GALNT4, TTC6, TUBGCP6, TSN, HMMR, TP53BP2, MTO1, ROM1,
ADD3, ADCY9, SSBP3, WDR83OS, METTL17, CCN1, PLEKHG4, TBC1D16, DYNLL1, AKT1, SLIRP, SETDB2, MYO9A, REEP5, DOK4, TAP2, CHDH, CCDC134, RIPK2, SBK2, KIF21A, NDUFS7, SLC35B3, ATRN, MRM1,
DCAF10, AAMDC, NXF1, PROCR, EGF, CCDC148, CDR2L, ZNF517, ABI2, MGST3, TBC1D22A, RAB11FIP3, PACS2, PLSCR3, MED15, AIDA, EEFSEC, RBM38, MAGI1, SOWAHC, PER3, TADA2B, VDAC1, TAOK1, IKZF5,
FAXC, RABGEF1, NDUFC2, PMS1, FMC1, GTF2I, EIF2D, EFHD1, PTPA, PDGFC, APOH, FCHO1, NOS1AP, HPN, CCDC110, ZNF16, ADAMTS7, NUDT4B, GMEB2, PREPL, PYM1, PYGL, PHF3, BRIX1, PSMC1,
NFE2L2, INSM2, ZMYND19, INTS5, HSPA1A, MARVELD2, FBXO45, KLC1, GEMIN7, TMEM268, DNAAF5, PRDM10, NACC2, VPS53, DDX18, PDP1, LTBP2, TET3, PPP3CC, ZNF557, RAB23, NDUFB1, NABP1, RANGRF, HMGCL,
DCPS, RAN, ELOB, NADK2, NCBP2AS2, UPF3A, PIKFYVE, DUSP8, SMAD6, CLK3, ICAM3, SOCS2, CFL1, SMARCB1, MB21D2, CCDC12, FRG1, CDKN2B, SH2D6, NID2, ZNF263, POLE4, SDHD, GPR176, HGS,
KIF18B, SOX13, CHRNA4, CUX1, WWC1, SMIM14, PLEKHG5, MIDEAS, EPCAM, LOC730098, VGLL4, IGF2BP1, NOTUM, ZDHHC4, PHTF2, MSH5, GFRA2, PNPT1, FBXL19, JKAMP, MOSMO, MEGF6, GABARAP, SERPINH1, TATDN2,
TM7SF2, RIDA, MRPS28, DNAJB2, SMDT1, HSPA8, ZKSCAN7, DDX19B, PHACTR1, FZD6, CD68, ICA1L, BAZ2B, CDC42BPA, RPL6, PTK6, ZFAT, MINDY2, BEAN1, SRA1, PRPH, LRP5, CDK4, GDAP1, INSIG2,
ATG12, MASTL, ARHGEF1, MIEN1, ANAPC1, ERLEC1, MAP3K9, MRPS2, CSTB, ZBTB7B, NEIL1, ACADS, HMGN4, GPR183, SOS2, RXRB, LMNA, DHX8, HOXB3, NDUFC2-KCTD14, CCDC183, DSN1, DCAF15, STAT6, STK36,
CXCL16, SLC1A2, DHX35, MED26, ALKBH3, PAF1, PPP2R3A, TBC1D9, TIPIN, GPATCH2, FBXL20, FYRD1, HTRA2, VIM, PPP4R2, MFSD6, SLC25A5, SLC2A8, PSMG4, CKLF-CMTM1, RBL2, PTGES3L, ANTXR2, MTRFR, ARRDC1,
BAX, SESN3, PRR5-ARHGAP8, SPIRE1, DPY19L1, KCNB1, RPA3, EZR, SLC29A2, HSPA1L, FITM2, MTREX, SLC40A1, MYO18B, RMI1, CASP2, IL17C, TRMT112, MGAT1, STYX, SYNGR4, SCAF11, MPHOSPH9, ZNF8, SH3BP2,
FDXACB1, ACOX3, LGI4, E2F4, XPO6, KDELR1, CASP7, DTNB, LDAH, HARBI1, STX17, CHMP1B, SLC35E1, ERP29, PHF10, PSMD5, RPL29, ZNRF2, TM2D2, TRPM1, CCDC51, PPP1CB, TWSG1, LMF1, NUAK1,
SLC27A3, HIC1, MBNL3, BOC, CENPN, ACAP3, PCIF1, AP1G2, METRNL, THAP8, AGPAT2, GGA1, KAT14, NLRP1, TMX2, CIZ1, ZHX2, NCDN, MAPRE2, GCFC2, FGD4, EFEMP2, BRCA2, CLCF1, CLDN15,
CENPH, AP1G1, MSH6, TMED9, ZFP64, RHEB, COPS5, SH2B3, NT5C3B, NEK4, SF3B2, VAMP8, CCDC38, USP10, ACAA1, TMED2, MCC, GPCPD1, HID1, PEG10, KANSL1L, DCAF4, NRF1, MYO18A, CKLF,
TK2, GRHL2, STK25, THTPA, SERF2, KLHL7, TRAIP, TMPO, SLC25A39, SHMT1, QDPR, CEP290, MFSD8, RAB30, LPP, PBX2, STN1, FZD4, IPO9, AGPS, MKRN1, USP19, PLEKHA2, SLC19A1, L3HYPDH,
COX19, RNF40, CLDN12, SLC35F5, GVQW3, FOXRED1, YPEL5, SOS1, DUSP4, SFMBT1, HLTF, PDE4B, NFAT5, CHMP7, FAM169A, LEPR, HEATR6, TRIO, ATF7IP, SPRY2, ABCC3, RO60, PTPRK, GPR156, HTR2A,
TGIF1, NKIRAS1, NNT, GET4, BACE1, SLC41A3, TRIOBP, RNF24, DTD1, PRRC2B, TXNRD3, EMX1, CRY1, CPD, WASL, NUP107, NFATC2, SUOX, OGA, R3HCC1, UCHL5, CNN2, ING4, BORA, LRRC45,
GNPDA2, RAD51, GRK6, SHLD2, AXL, GOLM2, CSTF1, ARHGAP21, NETO1, OGT, SSNA1, CDC123, VRK3, UQCRC2, ATPAF2, GRSF1, SEMA6B, CYB561D2, PHYHIPL, EEA1, PLCG1, HAPSTR1, APBB3, SNORC, BAG4,
NXN, C19orf67, CREBBP, KLF11, ZNF438, KDM7A, ADAMTS1, GRK5, SRD5A1, DYNC2I1, TOR1AIP1, PHF7, SAFB, SUMO3, COPS7A, JMJD1C, MTFMT, NANS, RPS6KA5, ZNF555, MRPL40, IFT88, TSPAN5, MAST3, MTAP,
C4orf33, OTUB1, PRDX5, CCDC71, DEXI, METAP2, CHN1, H1-2, PFKM, APOC3, RNF19A, RFNG, NOP16, NSUN4, TXNL4B, ARID1B, HS1BP3, PRIMA1, MBTPS1, WDFY2, DOCK8, ILKAP, SNX9, MED13, SPATA33,
COX7C, TIMM13, CBFB, GOT1, ZFAND2A, TRIP4, IRF2, FDXR, MAGI3, HOXA4, HS3ST3A1, BTF3, LEPROTL1, FER, GRIN3B, GPR107, CMTR1, SMIM5, SGF29, APRT, NGDN, RASGRP2, STK3, SNRNP27, PRORP,
RNASEH1, ZFYVE26, JAG1, RC3H2, PXT1, C3, ACTR6, CLPX, B4GALT2, FASTK, MCFD2, ZNF704, IGFBP6, FCSK, CRIP2, HNRNPUL1, GCLM, DDHD1, TBC1D8, TERT, SKIL, VIPR2, MAP3K12, ZNF668, SLF2,
PLPP6, INTS14, CDC25C, DHRS1, MAN2B2, MARCHF7, HAAO, PGLS, BLOC1S6, RPRD1B, CFDP1, TMEM263, HACD3, CCS, CARINH, CDK7, RAB2A, TAOK2, ZNF398, PDE12, GBA1, OLFM1, DNAJA1, B9D1, NECAP2,
EXD3, GDF7, UBE2Z, BACH2, SLC39A7, COG1, IPO4, SDC4, CTNNB1, COQ7, ADAMTSL4, UBN1, SPTBN1, LARP4, CORO1C, PPP5C, GASK1B, NKPD1, SP4, POR, INTS1, PTK2, NFS1, CHRAC1, NEK10,
VAMP4, KIF11, PSMD13, TM9SF1, EPS8L2, HNRNPDL, FAM234A, CCDC57, BMP6, NRL, VTI1A, ZNF669, C2CD5, CD82, ACVR1C, ARMC8, QPRT, DDX6, NUS1, PCGF6, DBNDD2, QARS1, ANXA4, RPL11, CCNT2,
SPIN1, SETD7, KPNA3, PSMG2, ATP5MF-PTCD1, NR4A2, TRIM24, UBA2, YWHAG, GPR17, RANBP3, MTX2, RRAS, TTC31, ANAPC15, NDUFAF3, ZNF710, MTMR14, DNAJC7, KRT80, ASS1, C3orf38, TALDO1, MAD1L1, FABP4,
CEP170, TNRC18, UQCC4, ABHD14B, EXOSC1, ZBTB45, TJAP1, VEZT, MATCAP1, COPS6, KLHDC2, RMDN1, CALM2, EIF4A2, TMEM234, GTF2H4, PLEKHB1, BNIP3L, LASP1, CTHRC1, WASHC5, DPYSL2, STRADB, ESRP2, ZC3H7A,
IWS1, PGM1, SPAG4, YJU2, CFAP119, GOLGA3, RUSC1, FRS2, CCT4, CSDE1, APBB2, HLCS, PTPN1, ADRM1, PPIP5K2, LRRC28, HSPA4, DYNC2I2, NHLRC4, CIPC, ZNF692, SHANK2, CYB5D1, ATP2A2, MPG,
IFT25, LARP4B, DYRK1B, DET1, TNFRSF6B, TERF2, RAB5IF, SMPD4, RPS19BP1, PHACTR4, RACK1, CECR2, UBL7, CRY2, LTV1, ROCK1, SNX14, UBE3A, COX6C, SSBP1, ATR, MED18, C20orf204, CAP1, MROH6,
ARL6IP4, AAK1, TRAM1, CASP3, PREX1, EDRF1, NDUFB2, RBMS1, GRHPR, RNF31, ZNF837, ZC3H14, SRRM1, KCMF1, ADK, CAST, SGK3, CREB1, HEATR5A, NEMP2, NRARP, ING2, PPP1R35, EVI2B, FNDC10,
CMTM8, STAM2, ISM1, ANKRD10, UNC13D, DEK, NIF3L1, SPRED1, PPFIA3, SIX5, RPL9, PAIP2, SEPTIN2, VRTN, LYNX1, NRDC, CNNM2, TDP2, SHPRH, MRPL48, SPHK2, TMX1, ZNF174, PNPLA3, VPS37C,
SQLE, DDI2, HMGB2, HNRNPAB, SGK1, SUSD3, SMARCA1, RHOBTB3, TBL1XR1, MYO1E, ENOX2, ZDHHC24, TMEM101, SRCIN1, EP300, PLEKHA3, CA11, INO80B-WBP1, SDHAF2, TGIF2-RAB5IF, SLC3A2, CNOT7, RNF213, FAM117B, PAN3,
FBXO7, UBE2M, ADAT2, RBM5, MPV17L, LDLR, PSMA5, SMAD5
